Organism: Xenopus laevis
Source: Alliance of Genome Resources disease annotations
Evidence codes: IEA electronic annotation

Associated genes (2):
- slc2a1.L (solute carrier family 2 (facilitated glucose transporter), member 1 L homeolog): implicated via orthology, IEA based on SLC2A1 (Hsa)
- slc2a1.S (solute carrier family 2 (facilitated glucose transporter), member 1 S homeolog): implicated via orthology, IEA based on SLC2A1 (Hsa)

Disease: myelomeningocele
A spina bifida characterized by protrusion of the spinal cord through an opening, covered by meningeal membranes.
Identifier: DOID:0060326
Synonyms: acquired meningomyelocele; acquired meningomyeloceles; Acquired Myelomeningocele; acquired myelomeningoceles; meningomyelocele; Meningomyeloceles
Parent terms: is a spina bifida; is a neural tube defect; is a spinal cord disease
